# siRNA processing

Organism: Rattus norvegicus
Source: Gene Ontology annotations
Aspect: biological process
Evidence codes: IBA biological aspect of ancestor; IEA electronic annotation; ISO sequence orthology; ISS sequence or structural similarity

A process leading to the generation of a functional small interfering RNA (siRNA). Includes the cleavage of double-stranded RNA to form small interfering RNA molecules (siRNAs) of 21-23 nucleotides. May also include amplification of the siRNA by RNA-directed RNA polymerase.

Genes annotated directly (7):
- Dicer1 (dicer 1 ribonuclease III): acts upstream of or within, ISO | involved in, IEA; ISO
- Henmt1 (HEN methyltransferase 1): involved in, IBA
- Prkra (protein activator of interferon induced protein kinase EIF2AK2): involved in, ISS; IBA; ISO
- Tarbp2 (Tarbp2 subunit of RISC loading complex): involved in, ISS; IBA; IEA; ISO
- Tert (telomerase reverse transcriptase): involved in, IEA; ISO
- Tsn (translin): involved in, ISO
- Tsnax (translin-associated factor X): involved in, ISS; IEA; ISO

Identifier: GO:0030422
Synonyms: chromatin silencing by small RNA, production of guide RNAs; chromatin silencing by small RNA, production of siRNA; production of guide RNAs involved in chromatin silencing by small RNA; production of guide RNAs involved in RNA interference; production of siRNA involved in chromatin silencing by small RNA; production of siRNA involved in post-transcriptional gene silencing by RNA
Parent terms: is a regulatory ncRNA processing
